Organism: Candida albicans SC5314
Source: Gene Ontology annotations
Aspect: cellular component
Evidence codes: IBA biological aspect of ancestor

Genes annotated directly (1):
- EPL1 (Epl1p): part of, IBA

Further genes annotated to more specific terms (1):
CAALFM_C407210WA

GO term: piccolo histone acetyltransferase complex
A heterotrimeric H4/H2A histone acetyltransferase complex with a substrate preference of chromatin over free histones. It contains a subset of the proteins found in the larger NuA4 histone acetyltransferase complex; for example, the S. cerevisiae complex contains Esa1p, Yng2p, and Epl1p.
Identifier: GO:0032777
Parent terms: is a protein-containing complex
Child terms with annotated genes: SAS acetyltransferase complex (1)
